Organism: Macaca mulatta
Source: Gene Ontology annotations
Aspect: biological process
Evidence codes: IEA electronic annotation

Genes annotated directly (2):
- CST3 (cystatin C): involved in, IEA
- BCR (BCR activator of RhoGEF and GTPase): involved in, IEA

GO term: negative regulation of blood vessel remodeling
Any process that decreases the rate, frequency or extent of blood vessel remodeling, the reorganization or renovation of existing blood vessels.
Identifier: GO:0060313
Synonyms: down-regulation of blood vessel remodeling; negative regulation of blood vessel remodelling
Parent terms: is a negative regulation of tissue remodeling; is a negative regulation of developmental process; is a regulation of blood vessel remodeling
Regulates: negatively regulates blood vessel remodeling
